Organism: Homo sapiens
Source: Harmonizome dataset GeneRIF Biological Term Annotations
Set type: biological term
Association: gene-biological term associations from literature-supported statements describing functions of genes
Measurement: association by literature curation

Genes (274):
TYR, GRK5, SMG9, GSTP1, ATXN10, OPTN, MDM2, SERPINA3, OCA2, KRAS, APP, UBA2, CRKL, UGT1A1, APOE, BRCA1, EGF, AHSP, EPCAM, SNCA, TP73, ARID1B, WWTR1, IRF1, MTA1,
MIR22, LARGE1, DEFB1, EPO, CCDC28B, VCL, UHRF2, TMPRSS6, TRIM27, ZMAT3, TDP1, SDHD, SIX3, ATXN2, GCLM, RCBTB1, TNFRSF1A, CNTF, TMEM106B, MEN1, CFH, EP300, TFB1M, AURKAIP1, FGL1,
PRTFDC1, IFRD1, SUMO4, PPP1R1A, FBN1, EGFR, TRIM28, HDAC6, MBL2, RELN, EHD1, MYOC, DCDC2, TOPORS, NEFL, CHRM2, SIX1, ZNF146, SLC5A11, IDO1, ABCA3, PLG, TOR1A, ATR, NTRK3,
TERT, HDGF, EDN3, PLS3, RNF2, ATXN1, ADRB2, TRPV1, SLC6A3, MSH2, MAOA, TNF, PLA2G4A, ELAVL4, TP53, SCN1B, HK2, MTHFR, CASP1, L1CAM, PHOX2B, GSTM1, KIFAP3, XIAP, PPARGC1A,
C9orf72, DRD1, RANBP2, MAN1B1, CCN1, XRCC4, CALM3, CLN8, OPA1, KL, ESR2, MAPT, IGF1, OPRM1, FABP2, OGG1, IL6R, GJB2, CLCN2, UBD, UBE2I, AKR1C3, IFNGR1, PROCR, MMP16,
ACE2, HNF4A, SMN1, IQGAP1, UCHL1, NR2E3, CHRNA7, RHOB, DDC, CFTR, SFTPC, DCTN1, BDNF, SNAP29, PNPLA2, HMGCR, ATM, IL10, BHMT, CDKN1A, UBA6, MT-ND4, SLC4A1, TPH2, ST8SIA4,
SLC9A3, CHRNA3, P4HB, NOS3, CFL1, GRIN2A, MTTP, MC1R, NOS1AP, JAG1, CHGB, NOD2, THAP1, IL6, SOD1, IRS1, PLA2G2A, VHL, FGG, PCMT1, RUNX3, GDNF, ERCC2, SUMO2, ABCC6,
PTGS1, NAT2, PROX1, VEGFA, TXNRD1, EZH2, ADIPOQ, MAP1LC3B, TRMU, GRIK2, TGFB1, EMC7, GPR132, PTEN, UCP3, CCND1, LEPR, PRP4K, VDR, CYP1B1, SPP1, NAT1, GABRG2, HSD17B3, HSPB1,
IDH2, ATXN3, HSPD1, CASP10, NBN, TGFA, STAT3, HMGN2, PRKN, UCP2, RNF168, PTPRC, SMN2, RET, IL1B, DRD2, SORL1, PBX3, CETP, PDZD7, DBH, KIF1B, RANGAP1, CCN2, SAE1,
WDR36, PPARA, CD44, ALOX5, ZBTB35, IL4, AR, RAD51, GRN, CXADR, KCNE1, DNMT1, ERCC4, SERPINA1, SOS1, MEFV, ZCCHC12, DAXX, IRX4, TBX22, SULT1A1, BMPR2, CDKN1B, THBD, BIN1,
SUMO1, IL2RA, PPARG, MMP1, SENP1, CYSLTR2, SMCHD1, PPARD, DEFB104A, MLH1, SOD2, HFE, WBP2, POR, ADRB3, COMT, BMP2, SPINK1, GHR, MT-ND1, GSTO1, LAMC2, ALAS2, BRCA2

Gene set: modifier
